PPARG-19300518-3T3-L1 preadipocyte cells-mouse
Mus musculus (genes given as human orthologs), Harmonizome dataset ChEA Transcription Factor Binding Site Profiles

Study: PMID:19300518
Set type: transcription factor binding site profile
Association: gene-transcription factor binding site profile associations from low-throughput or high-throughput transcription factor functional studies
Measurement: association by data aggregation

Genes (259):
ADIPOQ, FGF10, ZFYVE21, EFNA5, UBE2S, GPR85, KPNB1, SFXN1, PC, ABCB8, PIM3, ACSL1, TSPO, POR, TES, FADS2, ACBD4, CLDN15, FCRL3, MGST1, TMEM134, EMILIN1, PEX16, SSBP3, CAV2,
ORMDL3, HOXA4, RRAS, TANK, ETV3, STAT5A, HSD11B1, ATP6V0E2, ACADL, CMTM3, TRAPPC4, PON2, HOMER3, CAVIN2, PEMT, ACADM, LRRC39, NECTIN2, SCARB2, GPT, ACAD8, ZMYND8, COX15, MCM2, TOP2A,
TAGLN2, AK2, PNPLA2, ORM2, NLRP4, BCAT2, PDXP, COQ7, G0S2, AIFM2, CMBL, PEX14, SEMA3F, MRPL38, HPGD, GATAD2A, HADHB, VPS25, NEGR1, LRRC8D, TMEM53, GOLGA2, LPCAT3, NSMAF, CUEDC1,
S100A8, CHST2, RHOJ, MMAB, ANGPTL4, ACO2, SMAD6, HSPB8, COPS7B, OSBPL5, LTC4S, CD47, NOS3, TMEM143, UBE2N, MCPH1, ETFDH, C3, MGAT4B, ZNF18, ALDOA, PFKFB3, SH3BP1, GCC1, SERTAD2,
ADGRA2, CS, MVK, IGFALS, FASN, DBI, NUS1, RHOB, PEX11G, ACADS, CCDC80, THRSP, ENO2, C14orf180, CIZ1, ACADVL, EFNB2, PUS3, CYCS, FAM131B, COQ10B, VSIR, ANXA8, RBPMS, PPCS,
NDUFV1, COX5A, CHIC2, ETFB, LPL, PANK1, ATP1A2, YWHAB, SCARB1, PBX3, TCTN2, IMMT, COX14, CTNNAL1, AKR7A2, IPPK, IBA57, RETSAT, HADH, ABCA2, NAPEPLD, CEBPA, TMEM147, BCL2L13, SLC1A5,
NDUFS7, LIPE, THBD, AOX1, PLIN4, ERP29, SIGLEC1, TMEM120A, IDH1, LZIC, GPD2, SBK1, LEP, GPD1, DDIT3, AQP7, UBE2I, CFAP20, RETN, JAGN1, SLC9A6, AGT, PPARG, FITM2, MRPL1,
ACAA2, MLYCD, KNSTRN, HACL2, XRCC3, RCL1, VEGFA, ANO10, CHPT1, CD36, XRCC1, MRAP, SHOX2, CDK10, KCNK3, SULT1A1, ALDH3A1, DGAT1, PEDS1, HCAR1, ATP5MC3, TNIP1, ILRUN, FOXJ2, SDHC,
NR1H3, BAG4, PUS1, CYP4V2, DCLK1, CPT2, XBP1, SMARCA4, ATPAF2, TRIM29, P3H2, UBD, RPS6KA4, CASP8, FAH, ETS2, ACAA1, SOD1, PGM2, MPDU1, HOXA2, GNG2, DOLK, TMEM38A, PLIN1,
TSPAN12, MLF2, ENO3, DOLPP1, APOC1, TP53INP2, NFAT5, ECH1, GPAT3, ADCY6, SNCG, MAD2L1, UCK1, SLC5A6, JAK3, FGFRL1, ALAD, ACAT2, MRPL16, CIDEC, RPS19, UVRAG, LURAP1L, CDCA4, ZNF566,
RIN1, HP, ADRB3, DNAJA3, FABP4, ACSM5, PDZRN3, MGST2, SMOC1
